# histone H3K36 dimethyltransferase activity

Organism: Homo sapiens
Source: Gene Ontology annotations
Aspect: molecular function
Evidence codes: EXP inferred from experiment; IBA biological aspect of ancestor; IDA direct assay; IEA electronic annotation; ISS sequence or structural similarity

Catalysis of the reaction: L-lysyl36-[histone H3] + 2 S-adenosyl-L-methionine = 2 H+ + N6,N6-dimethyl-L-lysyl36-[histone H3] + 2 S-adenosyl-L-homocysteine. This reaction is the successive addition of two methyl groups to the lysine residue at position 36 of histone H3, producing histone H3K36me2.

Genes annotated directly (4):
- NSD2 (nuclear receptor binding SET domain protein 2): enables, EXP PMID:19808676; EXP PMID:22099308; EXP PMID:27571355; EXP PMID:29728617; 1 more
- SETMAR (SET and mariner transposase domain methyltransferase): enables, IDA PMID:16332963; IEA
- NSD1 (nuclear receptor binding SET domain protein 1): enables, IEA
- SMYD3 (SET and MYND domain containing 3): enables, ISS; IBA; IEA

Identifier: GO:0140954
Synonyms: histone H3K36 dimethylase activity; histone H3K36 mono/dimethylase activity; histone lysine N-dimethyltransferase activity (H3-K36 specific)
Parent terms: is a histone H3K36 methyltransferase activity
